embryonic/larval hindgut muscle cell
Drosophila melanogaster, Alliance of Genome Resources curated wild-type expression

Muscle cell of a muscle of the embryonic or larval hindgut.

Identifier: FBbt:00001053
Parent terms: is a larval visceral muscle cell; is a hindgut muscle cell; is a somatic cell of embryonic/larval hindgut

Genes expressed here (1):
- how (held out wings): (embryonic stage 14, protein expression) PMID:9169854
